microRNA set: CCDC124
Species: Homo sapiens
Database: miEAA, NPInter mature

microRNAs (1):
hsa-miR-125b-5p
